Cell type: Schwann cells, Eye
Species: Homo sapiens
Database: singleCellBase
Subtypes: Myelinating schwann cells; Schwann cell-like
Papers: Molecular taxonomy of Human ocular outflow tissues defined by single-cell transcriptomics
Tissue: Eye

Markers, PMID 32439707 (3):
MBP, MPZ, PLP1

Markers, PMID 32439707 (1):
PLP1
